Set: Thin Lips
Species: Homo sapiens
Database: Harmonizome dataset DisGeNET Gene-Phenotype Associations
Link: https://www.disgenet.org/browser/0/1/0/C0578038
Set type: phenotype
Association: gene-phenotype associations curated from genetic association studies
Measurement: genetic association by data aggregation from genome-wide association and other genetic association studies

Genes (99):
ABL1, ACSL4, ACTB, ACTG1, AFG2A, AGL, ALG1, AMMECR1, ANKRD11, ASXL3, B3GLCT, BRAF, BRAT1, CACNA1C, CD96, CDH11, CITED2, CKAP2L, COL3A1, CREBBP, CTCF, DDRGK1, DYNC2LI1, EIF2AK3, ERCC6,
EVC, EVC2, FIG4, FMR1, GATA4, GATA5, GATA6, GDF1, GJA1, GJA5, GLI1, HDAC4, HDAC8, HMGA2, HNRNPU, HS6ST2, IARS2, IGF1R, JAG1, KCNE5, KDM5B, KMT2A, LEMD3, LIG4, LMNA,
MED12, MGAT2, MYMK, NBAS, NDP, NF1, NIPBL, NKX2-5, NKX2-6, NOTCH2, PDGFRB, PHIP, PIGN, PPP1CB, PPP2R3C, PRMT7, PYCR1, RAD21, RUNX2, SATB2, SEC23A, SETD5, SHOC2, SIN3A, SLC45A1,
SMAD4, SMARCA2, SMC1A, SMC3, SMOC1, SON, SPECC1L, SRCAP, TALDO1, TBCE, TBL1XR1, TBX1, TRIM8, TWIST2, TXNL4A, UBE2A, UBE3B, VAC14, XRCC4, XYLT2, ZBTB16, ZBTB18, ZFPM2, ZMPSTE24
